Experiment (factor, cell type, genome): RELA GM10847 HG19
Species: Homo sapiens
Database: ChEA3, ENCODE ChIP-seq library
Content: genes bound by the factor in one ENCODE ChIP-seq experiment

Putative targets (1851):
AAGAB, AAMP, AARS2, ABCC10, ABCF3, ABHD17B, ABHD3, ABI1, ABT1, ABTB2, ACAD9, ACADM, ACAP2, ACAT2, ACBD6, ACKR3, ACOT13, ACP2, ACSS1, ACTA2, ACTR1A, ACTR2, ACTR3, ACTR8, ADAT2,
ADAT3, ADI1, ADIPOR2, ADK, ADORA2A, ADPRH, ADSL, AFF3, AFG2B, AFG3L2, AFTPH, AGO3, AGPAT4, AIP, AKAP10, AKAP9, AKIRIN1, AKIRIN2, AKT1S1, AKT2, ALAS1, ALDH16A1, ALG2, ALKBH5, AMD1,
AMZ2, AMZ2P1, ANAPC1, ANAPC10, ANAPC13, ANAPC16, ANGPTL6, ANKRA2, ANKRD10, ANKRD12, ANKRD13C, ANKRD13C-DT, ANKRD16, ANKZF1, ANO9, ANP32E, ANXA4, AP1AR, AP1G1, AP1S3, AP3M1, AP3S1, AP4B1, APBA3, APEH,
APEX2, APLF, APOBR, APOM, APRT, APTX, ARF4, ARFIP2, ARHGAP1, ARHGAP24, ARHGAP31, ARID5A, ARIH1, ARL5B, ARL6IP5, ARL6IP6, ARMC1, ARPC2, ARRDC3, ARSK, ASAH2B, ASB7, ATAD2B, ATG12, ATG5,
ATG9A, ATP2C1, ATP5MF, ATP5MF-PTCD1, ATP5MG, ATP5PF, ATP5PO, ATP6V1A, ATP6V1G1, ATP8A1, ATP9B, ATXN1L, AUP1, AURKA, AZIN1, B2M, B3GALT6, B3GNT2, B4GALT1, B4GALT7, B9D2, BAG4, BANF1, BANP, BAZ1B,
BBIP1, BBS10, BCKDHA, BCL2A1, BCL2L11, BCL3, BCL7B, BCLAF1, BIRC3, BLOC1S1, BLOC1S2, BLOC1S6, BMS1, BNIP1, BORA, BORCS8, BORCS8-MEF2B, BPHL, BRD8, BRIX1, BRK1, BRWD1, BST2, BTG1, BTG2,
BTRC, BUD31, BYSL, C1GALT1, CAB39L, CABLES1, CABYR, CACYBP, CAGE1, CAHM, CALCOCO1, CALM1, CALM2, CAMK2D, CANX, CAPN1, CAPNS1, CARD8, CARD8-AS1, CARHSP1, CASC3, CASP8, CASP8AP2, CAST, CATSPERD,
CBLL1, CBX3, CBX5, CCDC102B, CCDC106, CCDC107, CCDC121, CCDC134, CCDC159, CCDC163, CCDC18, CCDC191, CCDC25, CCDC59, CCDC82, CCDC85B, CCDC88B, CCL3, CCL5, CCND2, CCNI, CCNL1, CCR10, CCT3, CCT6B,
CCT7, CD37, CD46, CD48, CD55, CD58, CD70, CD74, CD79A, CDC25A, CDC26, CDC73, CDCA2, CDCA4, CDIPT, CDK16, CDK7, CDKN2AIP, CDKN2C, CDNF, CEBPG, CEBPZ, CENPL, CEP135, CEP19,
CEP192, CEP20, CEP350, CEP63, CEP85, CERT1, CETN3, CGAS, CHCHD4, CHCHD7, CHD4, CHD9, CHERP, CHMP1B, CHRNA6, CHTOP, CIAPIN1, CIITA, CIP2A, CITED2, CKAP2, CKS1B, CLCC1, CLCN6, CLEC17A,
CLK1, CLN5, CLSPN, CLTC, CNNM2, CNOT4, CNOT9, CNPY3, CNPY4, CNR2, CNST, COG4, COG8, COMMD1, COPA, COPE, COPS2, COPS3, COPS4, COQ10B, COQ4, COQ8B, COQ9, COX15, COX20,
COX5A, COX7A2, COXFA4, CPAP, CPEB2, CPNE1, CPOX, CPPED1, CRADD, CREM, CRK, CRTC1, CS, CSAD, CSDE1, CSF1, CSKMT, CSNK1G3, CSNK2A1, CSRP1, CSTF1, CTBP1, CTNNB1, CTR9, CTSC,
CTSH, CTU1, CUEDC2, CUL4A, CUTC, CXCR3, CYB561A3, CYB5A, CYB5B, CYBA, CYCS, CYLD, CYP4V2, DARS1, DARS2, DBI, DCAF16, DCAF6, DCAF7, DCAF8, DCAKD, DCP1A, DCTN6, DDB1, DDHD1,
DDOST, DDX18, DDX20, DDX21, DDX31, DDX39A, DDX41, DDX46, DDX47, DDX49, DDX5, DEAF1, DEF6, DEGS1, DENND6A, DEPDC4, DFFA, DGAT2, DHFR, DHPS, DHTKD1, DHX29, DIMT1, DIP2A, DIPK1A,
DLD, DLEU1, DLGAP1-AS1, DMAC2, DMAP1, DNAAF10, DNAJA1, DNAJA3, DNAJB11, DNAJB12, DNAJC10, DNAJC16, DNAJC27, DNAJC27-AS1, DNAJC9, DNASE1L3, DNMT1, DOLK, DPH1, DPH5, DPP3, DPP9, DPY19L3, DPY19L4, DRAM1,
DRAM2, DRG2, DSE, DSN1, DTL, DTYMK, DUSP10, DUSP4, DUSP5, DUT, DVL2, DXO, DYNC2I2, DYNLT2, DZIP3, E2F3, E2F5, EAF2, EARS2, EBAG9, EBI3, ECD, ECH1, EDC4, EDEM1,
EDEM3, EED, EEF1A1, EEF1AKMT2, EEF1B2, EEF1G, EEF2, EEF2K, EIF1AD, EIF2A, EIF2AK3, EIF2B4, EIF2D, EIF2S2, EIF2S3, EIF3A, EIF3D, EIF3E, EIF3F, EIF4A2, EIF4E2, EIF4G2, EIF4H, EIF5, ELAC1,
ELAC2, ELMOD3, ELOC, ELOVL5, ELP2, ELP3, EMC1, EMC2, EMC3, EMC4, EMG1, ENTPD3-AS1, ENTR1, ENY2, EPB41L2, EPM2AIP1, EPRS1, EPSTI1, ERCC1, ERCC5, ERCC6, ESAM, ESCO1, ESF1, ESPL1,
ESR2, ESYT2, ETF1, ETFB, ETFDH, EXOC8, EXOSC3, EXOSC5, EYA3, FADS2, FAF2, FAM110A, FAM120B, FAM149B1, FAM167A, FAM204A, FAM234A, FAM43A, FAM8A1, FANCG, FARSA, FAS, FASN, FASTKD4, FAU,
FBH1, FBXL17, FBXL19-AS1, FBXL9P, FBXO21, FBXO30, FBXO31, FBXO45, FBXO46, FBXO48, FBXW11, FCER2, FCRLA, FDFT1, FDPS, FDXACB1, FEN1, FGD6, FIZ1, FKBP2, FLCN, FNBP4, FNDC3A, FNDC3B, FOSL2,
FOXJ3, FRG1, FUBP1, FUS, FUT4, FUZ, G3BP2, GABPB1-IT1, GABPB2, GAK, GALK2, GALNT18, GAPDH, GART, GAS5, GATAD2A, GBA1, GBA1LP, GBF1, GBP4, GCDH, GCFC2, GCSAM, GDAP1, GDAP2,
GDI2, GEMIN7, GGA2, GGCX, GHRL, GINS1, GLCCI1, GLCE, GLG1, GLMN, GLRX, GLRX3, GLYCTK, GMCL1, GNAI2, GNL3, GNPTG, GOLGA7, GOLIM4, GOLT1B, GOPC, GORAB, GPATCH4, GPBP1, GPN3,
GPR108, GPR55, GRIPAP1, GRK6, GSTCD, GSTO2, GTF2A1, GTF2E1, GTF2H1, GTF2H5, GTF3C4, GTF3C6, GUK1, GYS1, H2AC11, H2AC12, H2AC15, H2AC17, H2AC20, H2AC25, H2AC7, H2AC8, H2AZ2, H2BC11, H2BC14,
H2BC15, H2BC21, H2BC26, H2BC3, H2BC4, H2BC7, H2BC8, H2BC9, H3C11, H3C2, H3C3, H3C4, H3C8, H4C3, H4C6, H4C8, HACD2, HARS1, HARS2, HAUS8, HBS1L, HCFC1, HCG25, HDAC2, HDHD2,
HDLBP, HELLS, HES1, HILPDA, HIRIP3, HLA-DQA1, HMBOX1, HMGA1, HMGCS1, HMGXB3, HMGXB4, HMSD, HNF1B, HNRNPA1L2, HNRNPA2B1, HNRNPAB, HNRNPH1, HNRNPK, HNRNPM, HNRNPU, HPD, HPS1, HPS5, HS2ST1, HSCB,
HSP90AB1, HSPA14, HSPA1L, HSPA4, HSPA5, HSPD1, HSPE1, HSPE1-MOB4, HTRA2, HYCC1, IBA57, ICAM1, ICAM2, ICAM3, IDH1, IDI1, IER3, IER5, IFITM1, IFNAR1, IFNGR1, IFT20, IGFLR1, IKBKB, IKBKE,
IKZF3, IL23R, IL2RB, IL2RG, IL32, IL4I1, IL6ST, ILK, IMMP2L, IMP4, ING3, INKA2, INO80B, INO80B-WBP1, INO80D, INSIG1, INTS10, INTS12, INTS2, INTS3, INTS4, INTS5, INTS6L, INTS7, INTS9,
IPO13, IPPK, IQCB1, IQCH, IRAK1BP1, IRF1, IRF2, IRF4, IRF5, IRF7, IRGQ, ISOC2, IST1, ISY1, ISY1-RAB43, ITFG2, ITGA4, ITGAL, ITPKC, ITPR1, ITSN2, JAK2, JAK3, JMJD6, JRKL,
JUNB, JUND, KANSL2, KANSL3, KARS1, KAT5, KAT6A, KAT6B, KAT7, KBTBD8, KCNA2, KCNQ1OT1, KCTD13, KCTD18, KCTD20, KCTD5, KCTD7, KDM4C, KDM5C, KDM8, KHDC4, KIAA1191, KIAA1328, KIF20A, KIF2A,
KLF6, KLHDC10, KLHDC9, KLHL27, KLHL28, KMT5A, KNTC1, KPNA5, KRR1, KRTCAP2, KSR1, L3MBTL4, LAMTOR2, LAP3, LARS1, LARS2, LATS1, LCMT2, LDHB, LENG1, LENG8, LENG9, LIAS, LIMK2, LINC00265,
LINS1, LIPT1, LMAN1, LMAN2, LMNB2, LONP1, LPXN, LRBA, LRG1, LRIF1, LRPAP1, LRR1, LRRC20, LRRC59, LRRCC1, LRSAM1, LSM1, LSM7, LSP1, LSR, LTA4H, LTN1, LY75, LY75-CD302, LY9,
LYN, LYRM2, LYSMD1, MAD2L1, MAGT1, MALAT1, MALT1, MAML1, MAN2B1, MAP1LC3B, MAP1LC3B2, MAP3K11, MAP3K8, MAPDA, MAPK14, MAPK6, MASTL, MATR3, MAU2, MAVS, MBD5, MBTPS2, MCCC2, MCEE, MCFD2,
MCL1, MCM4, MCU, MCUR1, MDH2, MDM2, MDN1, ME1, ME2, MED18, MED20, MED22, MED28, MED29, MED4, MEGF8, METAP2, METTL18, METTL23, METTL25B, METTL2B, MGAT2, MGRN1, MICOS10, MIEN1,
MIR1204, MIR1207, MIR1538, MIR1539, MIR3175, MIR3184, MIR3615, MIR365A, MIR423, MIR4322, MIR4449, MIR4453, MIR4453HG, MIR4519, MIR4521, MIR4651, MIR4674, MIR4710, MIR4754, MIR611, MIR639, MIR766, MIRLET7I, MITD1, MKRN2,
MLF2, MLH1, MLKL, MMAA, MMACHC, MOB1A, MOB4, MON1B, MORC3, MPC1, MPC2, MPHOSPH10, MRFAP1, MRM2, MRPL1, MRPL20, MRPL24, MRPL3, MRPL30, MRPL32, MRPL33, MRPL34, MRPL38, MRPL39, MRPL40,
MRPL47, MRPL49, MRPL53, MRPL54, MRPS16, MRPS17, MRPS27, MRPS28, MRPS31, MRPS33, MRPS7, MRPS9, MRTFA, MRTO4, MS4A1, MSC, MTCH1, MTERF3, MTF1, MTF2, MTHFR, MTMR9, MTR, MTREX, MX2,
MYCBP2, MYLIP, MYLK-AS1, MYO9B, MZB1, MZT1, MZT2B, NAA20, NAA38, NAA80, NACA, NAGK, NANP, NAP1L1, NAPA, NAPSB, NARS1, NAT10, NBN, NCAPG, NCAPH, NCBP1, NCBP2, NCF2, NCF4,
NCOA3, NCOA5, NCSTN, NDEL1, NDUFA10, NDUFA6, NDUFA7, NDUFAB1, NDUFAF1, NDUFAF4, NDUFB11, NDUFB5, NDUFB7, NDUFB8, NDUFS7, NDUFV3, NEAT1, NEIL2, NEK8, NELFA, NFAT5, NFATC3, NFE2L2, NFKB1, NFKBIA,
NFKBIB, NFKBIZ, NFS1, NFX1, NFYA, NHERF1, NHLRC2, NHLRC3, NIBAN3, NIF3L1, NINJ1, NIP7, NIT1, NKIRAS1, NMI, NMT1, NOC3L, NOCT, NOL11, NOL7, NOLC1, NOP56, NOSIP, NOTCH2NLA, NPAT,
NPC1, NPLOC4, NR1H2, NRARP, NRAS, NRBF2, NRDC, NSL1, NSMCE2, NSMCE4A, NSRP1, NT5DC1, NTN1, NUCLEOLIN, NUDCD1, NUDT1, NUDT15, NUDT17, NUDT21, NUDT9, NUF2, NUFIP2, NUP155, NUP188, NUP35,
NUP54, NUP88, NUP98, NUS1, NUTF2, NXT1, OAS2, OAS3, OAZ1, OCEL1, OFD1, OGA, OGDH, OGFOD1, OGFOD2, OLA1, OLMALINC, OPA3, OR7E91P, ORC3, ORMDL1, OSBP, OST4, OXA1L, P4HA1,
PABPC1, PABPC4, PACC1, PAF1, PAFAH2, PAICS, PAK1IP1, PAK4, PAN2, PANK2, PANK3, PANK4, PANX1, PAPSS1, PARD6B, PARK7, PARN, PAXBP1, PBRM1, PBX2, PCBP1-AS1, PCF11, PCID2, PCIF1, PCNA-AS1,
PCNP, PCNT, PCYT1A, PDAP1, PDCD2, PDIA4, PDSS2, PEX12, PEX7, PFDN2, PFKM, PFN1, PGAP2, PGBD4, PHB2, PICALM, PIGF, PIGL, PIGN, PIGP, PIGV, PIGX, PIK3R1, PIK3R3, PIKFYVE,
PIM2, PINX1, PIP4K2A, PITPNB, PJA2, PKIB, PKM, PLAGL1, PLEKHA8P1, PLEKHJ1, PLIN3, PLK3, PLSCR1, PMAIP1, PMM2, PMPCA, PMS1, PMS2P4, PMVK, PNISR, PNKD, PNO1, PNPLA4, PNRC2, POC5,
POGLUT1, POLD4, POLDIP3, POLH, POLK, POLM, POLR1B, POLR1C, POLR1F, POLR1H, POLR2A, POLR2E, POLR2I, POLR2J4, POLR3K, POLRMT, POP1, POP4, POR, POU2AF1, PPCS, PPIA, PPIB, PPIL1, PPIL3,
PPIL4, PPM1G, PPP1R15B, PPP1R16B, PPP1R7, PPP1R8, PPP2CB, PPP2R1A, PPP2R5B, PPP3CC, PPP4R3B, PPP5C, PPRC1, PPTC7, PRDM10, PRDX3, PRKAB2, PRKCD, PROSER1, PRPF31, PRPF39, PRPF4, PRR11, PRR14, PRR14L,
PRRC2C, PSAP, PSD4, PSIP1, PSMA4, PSMB6, PSMB8, PSMD13, PSMD5, PSMD8, PSMD9, PTBP1, PTCD2, PTDSS1, PTGER4, PTGIR, PTGR3, PTMA, PTP4A2, PTPN1, PTPN2, PTPN23, PUM3, PUS1, PWWP2A,
PXT1, QTRT2, RAB10, RAB11B, RAB30, RAB5B, RAB6A, RAB8A, RABGAP1L, RABGEF1, RABGGTB, RABIF, RABL3, RAC2, RAD1, RAD50, RAD52, RAD9B, RALBP1, RANBP10, RANBP3, RAP2C, RARS2, RASA1, RAVER1,
RBBP4, RBM10, RBM12, RBM12B, RBM14, RBM14-RBM4, RBM17, RBM33, RBM39, RBM7, RBM8A, RBX1, RCC1, RCE1, RECQL, REL, REL-DT, RELA, RELB, RELCH, RETREG3, RETSAT, REXO1, REXO4, RFC2,
RFFL, RFWD3, RFX5, RGL2, RGS1, RGS14, RGS5, RHOA, RHOH, RIDA, RILPL2, RIN1, RINT1, RIOK1, RIPK2, RMDN1, RMDN3, RMND1, RMRP, RNASEH1, RNASEH1-DT, RNASEH2C, RND1, RNF121, RNF135,
RNF139, RNF19A, RNF207, RNF32, RNFT2, RNGTT, RNPS1, RNU11, RNU12, RO60, ROMO1, RPAIN, RPAP2, RPIA, RPL10, RPL10A, RPL11, RPL12, RPL13, RPL13A, RPL13AP5, RPL18, RPL18A, RPL21, RPL21P28,
RPL22, RPL23, RPL24, RPL26, RPL27, RPL27A, RPL28, RPL29, RPL3, RPL30, RPL31, RPL35, RPL35A, RPL36, RPL36AL, RPL37, RPL37A, RPL4, RPL5, RPL6, RPL7, RPL7A, RPL7L1, RPL9, RPLP0,
RPRD2, RPS10, RPS10-NUDT3, RPS11, RPS15, RPS15A, RPS19, RPS2, RPS23, RPS25, RPS28, RPS3A, RPS4X, RPS6, RPS6KB2, RPS7, RPS8, RPS9, RPSA, RRAS, RRN3, RRP8, RSBN1L, RSL1D1, RSRC2,
RTN4, RTTN, RUNX1, RUSC1-AS1, RWDD1, RWDD2B, S100A13, SAAL1, SAE1, SAFB, SAFB2, SAP30, SAR1B, SAT1, SAYSD1, SCAF11, SCAMP1, SCAMP3, SCAMP4, SCD, SCFD1, SCNM1, SCYL3, SDCCAG8, SDF2L1,
SDF4, SDR39U1, SEC11C, SEC22A, SEC23B, SEC24C, SEC61B, SEC62, SELENOF, SELENOI, SELENOW, SELPLG, SEMA7A, SENP1, SEPTIN2, SEPTIN7, SERAC1, SERINC1, SERP1, SERPINB8, SERTAD1, SERTAD2, SETDB2, SF3A2, SF3A3,
SF3B1, SF3B3, SF3B5, SFPQ, SFT2D1, SGO1, SH2B1, SH2D3A, SH3GL1, SHF, SHMT2, SIAH1, SIAH2, SIPA1L3, SIRT1, SIRT2, SIRT3, SIRT6, SKA1, SKA2, SKA3, SKIC3, SLC10A7, SLC12A2-DT, SLC15A4,
SLC16A6, SLC1A4, SLC1A5, SLC20A1, SLC25A12, SLC25A19, SLC25A32, SLC25A40, SLC25A45, SLC25A51, SLC2A1, SLC30A6, SLC35A2, SLC35B2, SLC35B3, SLC35E1, SLC38A1, SLC39A6, SLC39A8, SLC3A2, SLC4A1AP, SLC71A1, SLC7A6, SLC9A1, SLC9A8,
SLX9, SMAP1, SMARCA2, SMARCC1, SMARCD2, SMC1A, SMC3, SMG9, SMPD1, SND1, SNHG1, SNHG12, SNHG15, SNHG3, SNHG4, SNHG5, SNHG6, SNHG8, SNHG9, SNORA57, SNORA78, SNORD49B, SNORD55, SNORD60, SNRNP200,
SNRNP25, SNRNP27, SNRNP70, SNRPA, SNRPB, SNRPB2, SNRPD1, SNRPD3, SNX13, SNX14, SNX17, SNX20, SNX3, SOCS1, SP3, SPATC1, SPG11, SPHK2, SPIB, SPN, SPNS1, SPPL2A, SPPL2B, SPRYD4, SPRYD7,
SQLE, SQOR, SREBF2, SRF, SRGN, SRP54, SRP72, SRRM1, SRRM2, SRRT, SRSF10, SRSF2, SRSF3, SRSF4, SRSF7, SS18, SSB, SSBP1, SSBP2, SSBP3, SSR1, ST20, STAG3L4, STAMBPL1, STARD10,
STARD3NL, STARD4, STAT1, STAT6, STK17B, STOML1, STX4, STX5, STXBP3, STYXL1, SUGP1, SUPT5H, SUPT7L, SURF4, SURF6, SUV39H2, SWAP70, SWT1, SYNCRIP, TAB1, TAF15, TAF3, TAF4B, TAGLN2, TANK,
TAPBPL, TARBP1, TATDN3, TBC1D17, TBC1D5, TBCB, TBCC, TBCCD1, TBP, TCTA, TDP2, TDRD3, TECR, TERF2IP, TESK2, TESPA1, TEX264, TFB1M, TFB2M, TFE3, TFPT, TGDS, TGFB1, TGOLN2, TGS1,
THAP1, THAP2, THAP7, THAP9, THOC1, THRAP3, THSD1P1, THYN1, TIAL1, TICAM1, TIFA, TIMM10B, TIMM17A, TIMM21, TIMMDC1, TIPARP, TIPIN, TIPRL, TJAP1, TKFC, TLE3, TLE4, TLL2, TLR1, TLR9,
TM2D1, TM7SF3, TM9SF3, TMBIM6, TMED5, TMED9, TMEM102, TMEM128, TMEM131, TMEM131L, TMEM138, TMEM140, TMEM143, TMEM14A, TMEM14C, TMEM165, TMEM170A, TMEM175, TMEM205, TMEM208, TMEM222, TMEM33, TMEM43, TMEM50B, TMEM53,
TMEM59, TMEM68, TMEM87A, TMEM91, TMEM9B, TMSB10, TMUB2, TMX3, TNFAIP1, TNFAIP3, TNFRSF13B, TNFRSF14, TNFRSF17, TNFSF9, TNPO3, TOB2, TOGARAM1, TOMM40L, TOMM6, TPGS2, TPI1P2, TPMT, TPP2, TPR, TPST1,
TPT1, TRAF3, TRAF4, TRAFD1, TRAPPC10, TRAPPC12, TRAPPC2, TRAPPC4, TRAPPC6B, TRAPPC8, TRIB1, TRIM25, TRIM38, TRIM5, TRIP4, TRMT10C, TRMT11, TRMT1L, TRNAU1AP, TRPM7, TRUB2, TSFM, TSG101, TSLIG3A, TSNAX,
TSNAX-DISC1, TSPAN31, TSPYL1, TTC27, TTC28-AS1, TTC3, TTC32, TTF2, TUBA1C, TUBA4B, TUBB2A, TUBG1, TUFM, TUT1, TUT7, TXN2, TXNL1, TXNL4A, TYK2, TYW5, U2AF1, U2AF1L4, U2SURP, UBA2, UBA52,
UBAP2L, UBB, UBC, UBE2B, UBE2D1, UBE2D4, UBE2G1, UBE2H, UBE2I, UBE2K, UBE2L6, UBE2W, UBE2Z, UBE4A, UBFD1, UBL7, UBLCP1, UBR7, UCHL5, UFL1, UGDH, UGP2, UHRF2, ULK4, UMPS,
UPF2, UQCRB, UQCRC2, UQCRH, URGCP, USP1, USP15, USP16, USP19, USP42, USP45, USPL1, UTP15, UVRAG, UVSSA, VAMP1, VAPA, VCAM1, VCPIP1, VIM, VIRMA, VMA22, VPS13B, VPS26C, VPS28,
VPS29, VPS4A, VPS4B, VRK2, VRK3, VTI1A, WAC, WARS2, WASF2, WASHC5, WASL, WBP11, WDFY2, WDPCP, WDR3, WDR4, WDR41, WDR47, WDR53, WDR5B, WDR7, WDR75, WDR83, WDR89, WDR91,
WDTC1, WNT10A, WRNIP1, WTAP, XAB2, XPO5, XRCC6, XRN1, YAE1, YARS1, YBEY, YIPF3, YJU2, YTHDF3, YY1AP1, ZBED11, ZBP1, ZBTB1, ZBTB26, ZBTB32, ZBTB37, ZBTB4, ZBTB5, ZBTB6, ZC2HC1A,
ZC3H12D, ZC3H15, ZC3H6, ZC3H7A, ZCCHC8, ZDHHC24, ZDHHC6, ZFAND5, ZFAS1, ZFAT, ZFC3H1, ZFP36, ZFP36L2, ZFYVE26, ZMPSTE24, ZMYND12, ZMYND8, ZNF141, ZNF146, ZNF174, ZNF180, ZNF2, ZNF221, ZNF24, ZNF271P,
ZNF284, ZNF292, ZNF3, ZNF302, ZNF335, ZNF33A, ZNF33B, ZNF354B, ZNF384, ZNF397, ZNF408, ZNF410, ZNF414, ZNF438, ZNF444, ZNF461, ZNF473, ZNF564, ZNF565, ZNF566, ZNF574, ZNF575, ZNF576, ZNF581, ZNF594,
ZNF598, ZNF622, ZNF638, ZNF644, ZNF678, ZNF689, ZNF700, ZNF706, ZNF708, ZNF740, ZNF8, ZNF800, ZNF830, ZNF837, ZNF846, ZNF862, ZNFX1, ZNRD2, ZRSR2, ZSCAN12, ZSCAN22, ZSCAN30, ZSCAN32, ZSCAN9, ZSWIM6,
ZWILCH
